Organism: Homo sapiens
Source: Rat Genome Database Pathway Ontology annotations
Evidence codes: EXP inferred from experiment; IEA electronic annotation

Genes annotated directly (1):
- SLC17A5 (solute carrier family 17 member 5): EXP from SMPDB

Genes annotated directly: EXP from SMPDB; IEA from KEGG (16):
NPL, GNE, NANS, NANP, NAGK, GFPT1, UAP1, PGM3, AMDHD2, GNPDA1, CHIT1, GNPNAT1, HEXA, RENBP, HK1, CMAS

Genes annotated directly: IEA from KEGG (32):
- CHI3L1 (chitinase 3 like 1)
- CHIA (chitinase acidic)
- CYB5R1 (cytochrome b5 reductase 1)
- CYB5R2 (cytochrome b5 reductase 2)
- CYB5R3 (cytochrome b5 reductase 3)
- FCSK (fucose kinase)
- FPGT (fucose-1-phosphate guanylyltransferase)
- GALE (UDP-galactose-4-epimerase)
- GALK1 (galactokinase 1)
- GALK2 (galactokinase 2)
- GALT (galactose-1-phosphate uridylyltransferase)
- GCK (glucokinase)
- GFPT2 (glutamine--fructose-6-phosphate transaminase 2)
- GFUS (GDP-L-fucose synthase)
- GMDS (GDP-mannose 4,6-dehydratase)
- GMPPA (GDP-mannose pyrophosphorylase A)
- GMPPB (GDP-mannose pyrophosphorylase B)
- GNPDA2 (glucosamine-6-phosphate deaminase 2)
- GPI (glucose-6-phosphate isomerase)
- HEXB (hexosaminidase subunit beta)
- HK2 (hexokinase 2)
- HK3 (hexokinase 3)
- HKDC1 (hexokinase domain containing 1)
- MPI (mannose phosphate isomerase)
- PGM1 (phosphoglucomutase 1)
- PGM2 (phosphoglucomutase 2)
- PMM1 (phosphomannomutase 1)
- PMM2 (phosphomannomutase 2)
- UAP1L1 (UDP-N-acetylglucosamine pyrophosphorylase 1 like 1)
- UGDH (UDP-glucose 6-dehydrogenase)
- UGP2 (UDP-glucose pyrophosphorylase 2)
- UXS1 (UDP-glucuronate decarboxylase 1)

Further genes annotated to more specific terms (2):
OGA OGT

Pathway: amino sugar metabolic pathway
Those metabolic reactions involved in the synthesis, utilization and/or degradation of amino sugars. An amino sugar has an amino group substituent in place of a hydroxyl group. Amino sugars are important constituents of a variety of polysaccharides and glycoproteins.
Identifier: PW:0000152
Parent terms: is a carbohydrate metabolic pathway
Child terms with annotated genes: hexosamine metabolic pathway (7)
